tad
Homo sapiens, Harmonizome dataset GeneRIF Biological Term Annotations

Set type: biological term
Association: gene-biological term associations from literature-supported statements describing functions of genes
Measurement: association by literature curation

Genes (15):
- STAT6 (signal transducer and activator of transcription 6)
- TP53 (tumor protein p53)
- KAT2A (lysine acetyltransferase 2A)
- MDM2 (MDM2 proto-oncogene)
- FOXM1 (forkhead box M1)
- MMP8 (matrix metallopeptidase 8)
- NRIP1 (nuclear receptor interacting protein 1)
- TRRAP (transformation/transcription domain associated protein)
- BCL2L1 (BCL2 like 1)
- MYOD1 (myogenic differentiation 1)
- CXCL11 (C-X-C motif chemokine ligand 11)
- MCL1 (MCL1 apoptosis regulator, BCL2 family member)
- MYC (MYC proto-oncogene, bHLH transcription factor)
- ADIPOQ (adiponectin, C1Q and collagen domain containing)
- TP73 (tumor protein p73)
